SWAP70
Homo sapiens, miEAA, NPInter mature

microRNAs (9):
hsa-miR-221-3p hsa-miR-532-3p hsa-miR-155-3p hsa-miR-645 hsa-miR-197-3p hsa-miR-222-3p hsa-miR-3202 hsa-miR-140-3p hsa-miR-944
